# Noncirrhotic Portal Hypertension 1

Organism: Homo sapiens
Source: Rat Genome Database disease ontology annotations
Evidence codes: IAGP association of genotype and phenotype

An autosomal recessive disorder characterized by onset of portal hypertension associated with hepatosplenomegaly in the first or second decades of life, in the absence of cirrhosis, known extrahepatic diseases, or splanchnic venous thrombosis. Caused by homozygous mutation in the DGUOK gene on chromosome 2p13. (OMIM)

Genes annotated directly (1):
- DGUOK (deoxyguanosine kinase): IAGP from OMIM; IAGP from ClinVar PMID:12205643; IAGP from ClinVar PMID:17073823; 1 more

Identifier: DOID:9001065
Synonyms: NCPH1
Parent terms: is a portal hypertension
